Organism: Homo sapiens
Source: HGNC gene groups

Members (4):
CPLX1, CPLX2, CPLX3, CPLX4

Gene group: Complexins (CPLX)
Complexin (also known as synaphin) refers to a one of a small set of eukaryotic cytoplasmic neuronal proteins which binds to the SNARE protein complex (SNAREpin) with a high affinity. These are called synaphin 1 and 2. In the presence of Ca2+, the transport vesicle protein synaptotagmin displaces complexin, allowing the SNARE protein complex to bind the transport vesicle to the presynaptic membrane.  Complexin acts as both an inhibitor and a facilitator of synaptic vesicle fusion and neurotransmitter release. In one conformation, it clamps SNAREpin complexes, preventing vesicle fusion, while in a different conformation it releases the SNAREpins, allowing synaptotagmin to trigger fusion.   Whereas complexin is not necessary for synaptic vesicle exocytosis, it does increase neurotransmitter release by 60–70% as demonstrated by complexin gene knockout in mice. A number of human neurological diseases have been linked to a deficiency of complexin.  Synaphin can promote exocytosis by promoting interaction between the complementary syntaxin and synaptobrevin transmembrane regions that reside in opposing membranes prior to fusion. References: PMID:26245303.
Identifier: HGNC group 2318
